Proliferative cell, Kidney
Mus musculus, CellMarker 2.0

Papers: Kidney Single-Cell Atlas Reveals Myeloid Heterogeneity in Progression and Regression of Kidney Disease. Journal of the American Society of Nephrology : JASN 2020 (PMID 32978267)
Tissue: Kidney
Condition: normal

Marker genes (1):
- Mki67 (antigen identified by monoclonal antibody Ki 67): experiment (PMID 32978267)
